# Abnormal Skeleton Morphology MP:0005508

Organism: Mus musculus
Source: Enrichr library MGI Mammalian Phenotype Level 4 2024
Set type: genes associated with a phenotype
Resource: http://www.informatics.jax.org/

Genes (130):
Colgalt1, Gdf6, Notch2, Tent5a, Hes7, ZNF234, Wwtr1, Adipoq, Col12a1, Med31, Gsn, Runx3, Tbx15, Bpnt2, Foxc1, Il10, Pdgfra, Mitf, Phex, Ednrb, Fbn1, Nipbl, Baiap2, Clip2, Asxl1,
Fstl1, Bmp5, Cebpb, Nkx3-2, Fbn2, Ercc2, Wwox, Tbx18, Zmpste24, Hoxa3, Runx2, THUMPD3-AS1, Eif4h, Slc13a4, Ednra, Ccn3, Col1a1, Kif7, Slc39a4, Col27a1, Pax1, Eif2ak3, Mbtd1, Igf2, Uros,
Crispld2, Aktip, Slc4a4, Mir140, Zfand5, Wdr11, Prg4, Hspg2, Ifitm5, Bbs5, Csgalnact1, Ext2, Amer1, Dnmt3b, Fgfrl1, Sgpl1, Ece1, Ext1, Csf1, Inpp5d, Irf6, Flvcr1, Cbx2, Bmp7, Lif,
Nog, Ano5, Nabp2, B3glct, Dll3, Gnptab, Fam20c, Gdf2, Ccp110, Ssbp3, Ihh, Rara, Mesp2, Fgfr3, Sh3bp2, Shh, Fig4, Gli3, Ank, Arid5b, Chuk, Rarb, Bmper, Hapln1, Plod3,
Ctsk, Rarg, Eda, Csf1r, Ano6, Hoxa2, Tulp3, Sparc, Phospho1, Tapt1, Igf1, Atp7a, Ptch1, Schip1, Il6st, Csrnp1, Wdr48, Tiparp, Gbx2, Ptpn2, Twsg1, Ids, Ror2, Man2b1, Nsdhl,
Rel, Col2a1, Mfsd12, Lmna, Gusb
